# regulatory ncRNA-mediated gene silencing

Organism: Xenopus laevis
Source: Gene Ontology annotations
Aspect: biological process
Evidence codes: IEA electronic annotation; ISS sequence or structural similarity

A process in which an regulatory non-coding RNA molecule reduces expression of target genes. This can occur pre-transcriptionally by assembly of heterochromatin and prevention of transcription or co- or post-transcriptionally by targeting RNAs for degradation or by interfering with splicing or translation. This process starts once the inhibitory RNA molecule has been transcribed, and includes processing of the RNA such as cleavage, modifications, transport from the nucleus to the cytoplasm, loading onto the RISC complex, and the effect on transcription or translation.

Genes annotated directly (1):
- ago2.L (argonaute 2, RISC catalytic component L homeolog): acts upstream of or within, IEA; ISS

Genes annotated directly: acts upstream of or within, IEA (9):
snd1.S, ago2.S, srrt.S, snd1.L, ago3.L, trim71.L, srrt.L, trim71.S, cnot10.S

Genes annotated directly: acts upstream of or within, ISS (4):
pabpc1.S, pabpc1.L, cnot7.S, exd1.L

Further genes annotated to more specific terms (18):
dhx9.L, dicer1.L, dgcr8.L, lin28a.S, lin28b.S, fmr1.S, ddx4.L, tdrd5.L, drosha.L, ago4.L, tarbp2.L, prkra.L, ddx6.L, fmr1.L, dicer1.S, clp1.L, tarbp2.S, pus10.S

Identifier: GO:0031047
Synonyms: RNA-dependent gene silencing
Parent terms: is a negative regulation of gene expression
Child terms with annotated genes: regulatory ncRNA-mediated heterochromatin formation (2); regulatory ncRNA-mediated post-transcriptional gene silencing (9); regulatory ncRNA processing (16); RISC complex assembly (4)
